FILIP1 (Homo sapiens): relations recorded in MSigDB transcription factor motif sets

FILIP1 has its expression controlled by AR; ATP12A; BPTF; ETS2; FOXO4; GATA1; GATA3; LEF1; MEF2A; MEIS1; MIF; NR3C1; PAX4; PAX6; REPIN1; RFX1; RREB1; TFAP4; TP53; VSX1; ZNF384.